GO term: pyruvate fermentation
Species: Candida dubliniensis CD36
Database: Gene Ontology annotations
Description: The fermentation process resulting in the oxygen-independent conversion of pyruvate to reduced end products (e.g., lactate, ethanol, and acetate), accompanied by the concomitant oxidation of NADH to NAD.
Identifier: GO:0019660
Parent terms: is a fermentation; is a pyruvate catabolic process
Aspect: biological process
Evidence codes: IEA electronic annotation

Genes annotated directly (2):
- GLK1 (glucokinase): acts upstream of or within, IEA
- GLK4 (Glk4p): acts upstream of or within, IEA
